Organism: Macaca mulatta
Source: Gene Ontology annotations
Aspect: molecular function
Evidence codes: IBA biological aspect of ancestor; IEA electronic annotation

Genes annotated directly: enables, IBA; IEA (7):
FZD5, FZD6, FZD4, FZD7, FZD8, FZD2, FZD3

Genes annotated directly: enables, IEA (7):
FZD1, FZD10, FZD9, LRP5, LRP6, PKD1, ROR1

GO term: Wnt receptor activity
Combining with a Wnt protein and transmitting the signal across the plasma membrane to initiate a change in cell activity.
Identifier: GO:0042813
Synonyms: Wnt-activated receptor activity
Parent terms: is a transmembrane signaling receptor activity
